RNA-binding protein: ADAR (adenosine deaminase RNA specific)
Species: Homo sapiens
Database: ENCORI (starBase) RBP targets from CLIP-seq

Bound RNAs (53):
- AAMDC (adipogenesis associated Mth938 domain containing)
- ABI1 (abl interactor 1)
- AC013717.1
- AFF4 (ALF transcription elongation factor 4)
- ANKRD30BL (ankyrin repeat domain 30B like)
- ARFGEF1 (ARF guanine nucleotide exchange factor 1)
- ATP8B1 (ATPase phospholipid transporting 8B1)
- C12orf57 (chromosome 12 open reading frame 57)
- C1RL (complement C1r subcomponent like)
- CCDC167 (coiled-coil domain containing 167)
- CEP43 (centrosomal protein 43)
- CERS4 (ceramide synthase 4)
- CTC1 (CST telomere replication complex component 1)
- CTNNA3 (catenin alpha 3)
- DHFR (dihydrofolate reductase)
- DLG2 (discs large MAGUK scaffold protein 2)
- GCNT1 (glucosaminyl (N-acetyl) transferase 1)
- GNPNAT1 (glucosamine-phosphate N-acetyltransferase 1)
- HPS1 (HPS1 biogenesis of lysosomal organelles complex 3 subunit 1)
- IGSF9B (immunoglobulin superfamily member 9B)
- KPNA4 (karyopherin subunit alpha 4)
- MAEA (macrophage erythroblast attacher, E3 ubiquitin ligase)
- MARCHF7 (membrane associated ring-CH-type finger 7)
- MRPS10 (mitochondrial ribosomal protein S10)
- MT-ATP6 (mitochondrially encoded ATP synthase 6)
- MT-CO1 (mitochondrially encoded cytochrome c oxidase I)
- MT-CO3 (mitochondrially encoded cytochrome c oxidase III)
- MT-CYB (mitochondrially encoded cytochrome b)
- MT-ND4 (mitochondrially encoded NADH dehydrogenase 4)
- MT-ND4L (mitochondrially encoded NADH 4L dehydrogenase)
- MT-ND5 (mitochondrially encoded NADH dehydrogenase 5)
- MT-ND6 (mitochondrially encoded NADH dehydrogenase 6)
- MTRNR2L8 (MT-RNR2 like 8 (pseudogene))
- NDEL1 (nudE neurodevelopment protein 1 like 1)
- PCBD2 (pterin-4 alpha-carbinolamine dehydratase 2)
- PHACTR1 (phosphatase and actin regulator 1)
- PPM1B (protein phosphatase, Mg2+/Mn2+ dependent 1B)
- RBM5 (RNA binding motif protein 5)
- RBPMS (RNA binding protein, mRNA processing factor)
- RCC1 (regulator of chromosome condensation 1)
- RPS29 (ribosomal protein S29)
- SEC23A (SEC23 homolog A, COPII component)
- SLC7A5 (solute carrier family 7 member 5)
- SLCO5A1 (solute carrier organic anion transporter family member 5A1)
- SORCS2 (sortilin related VPS10 domain containing receptor 2)
- SUN1 (Sad1 and UNC84 domain containing 1)
- TMEM132D (transmembrane protein 132D)
- TPM1 (tropomyosin 1)
- TRIM44 (TRIM family member 44)
- TRIO (trio Rho guanine nucleotide exchange factor)
- UNC5D (unc-5 netrin receptor D)
- USP53 (ubiquitin specific peptidase 53)
- UVRAG (UV radiation resistance associated)
